Organism: Homo sapiens
Source: miEAA, GO Annotations indirect mature

microRNAs (72):
- hsa-let-7a-5p
- hsa-miR-1-3p
- hsa-miR-1207-5p
- hsa-miR-1225-3p
- hsa-miR-124-3p
- hsa-miR-1296-5p
- hsa-miR-133a-3p
- hsa-miR-133b
- hsa-miR-181d-3p
- hsa-miR-1827
- hsa-miR-185-5p
- hsa-miR-1909-3p
- hsa-miR-190a-3p
- hsa-miR-1910-3p
- hsa-miR-192-5p
- hsa-miR-24-3p
- hsa-miR-2467-3p
- hsa-miR-30a-5p
- hsa-miR-30c-5p
- hsa-miR-3160-3p
- hsa-miR-3179
- hsa-miR-3191-3p
- hsa-miR-329-5p
- hsa-miR-335-5p
- hsa-miR-3612
- hsa-miR-376c-3p
- hsa-miR-377-5p
- hsa-miR-3924
- hsa-miR-3943
- hsa-miR-423-5p
- hsa-miR-4257
- hsa-miR-4313
- hsa-miR-4464
- hsa-miR-4487
- hsa-miR-4655-5p
- hsa-miR-4662a-5p
- hsa-miR-4695-5p
- hsa-miR-4710
- hsa-miR-4731-3p
- hsa-miR-4748
- hsa-miR-4763-3p
- hsa-miR-4786-3p
- hsa-miR-4801
- hsa-miR-484
- hsa-miR-486-3p
- hsa-miR-5011-5p
- hsa-miR-507
- hsa-miR-5186
- hsa-miR-557
- hsa-miR-558
- hsa-miR-5589-3p
- hsa-miR-6086
- hsa-miR-6089
- hsa-miR-650
- hsa-miR-6504-3p
- hsa-miR-6511a-5p
- hsa-miR-6511b-5p
- hsa-miR-656-3p
- hsa-miR-665
- hsa-miR-6721-5p
- hsa-miR-6722-3p
- hsa-miR-6795-3p
- hsa-miR-6803-3p
- hsa-miR-6807-5p
- hsa-miR-6811-5p
- hsa-miR-6827-5p
- hsa-miR-6864-5p
- hsa-miR-7-5p
- hsa-miR-7515
- hsa-miR-7843-3p
- hsa-miR-7855-5p
- hsa-miR-93-3p

microRNA set: regulation of membrane depolarization (GO:0003254)
